GO term: monoatomic ion transmembrane transporter activity
Species: Aspergillus nidulans FGSC A4
Database: Gene Ontology annotations
Description: Enables the transfer of an ion from one side of a membrane to the other.
Identifier: GO:0015075
Synonyms: ion transporter activity
Parent terms: is a transmembrane transporter activity
Child terms with annotated genes: monoatomic ion channel activity (41); monoatomic cation transmembrane transporter activity (266); monoatomic anion transmembrane transporter activity (8); active monoatomic ion transmembrane transporter activity (60)
Aspect: molecular function
Evidence codes: IEA electronic annotation

Genes annotated directly (1):
- ANIA_10445 (sideroflexin family transporter): enables, IEA

Further genes annotated to more specific terms (274):
ANIA_00042 ANIA_00110 ANIA_00229 ANIA_00233 ANIA_00250 ANIA_00252 ANIA_00318 ANIA_00357 ANIA_00471 ANIA_00501 ANIA_00660 ANIA_00713 ANIA_00782 ANIA_00924 ANIA_00938 ANIA_00943 ANIA_01076 ANIA_01109 ANIA_01133 ANIA_01195 ANIA_01211 ANIA_01276 ANIA_01290 ANIA_01523 ANIA_01577
ANIA_01628 ANIA_01795 ANIA_01797 ANIA_01830 ANIA_01865 ANIA_01889 ANIA_01920 ANIA_02132 ANIA_02218 ANIA_02251 ANIA_02288 ANIA_02289 ANIA_02308 ANIA_02315 ANIA_02414 ANIA_02465 ANIA_02466 ANIA_02475 ANIA_02544 ANIA_02584 ANIA_02585 ANIA_02601 ANIA_02614 ANIA_02665 ANIA_02814
ANIA_02823 ANIA_02827 ANIA_02880 ANIA_02934 ANIA_02958 ANIA_02974 ANIA_02982 ANIA_03088 ANIA_03115 ANIA_03117 ANIA_03168 ANIA_03199 ANIA_03204 ANIA_03209 ANIA_03220 ANIA_03223 ANIA_03231 ANIA_03233 ANIA_03261 ANIA_03357 ANIA_03498 ANIA_03515 ANIA_03681 ANIA_03781 ANIA_03813
ANIA_03836 ANIA_03988 ANIA_03990 ANIA_04131 ANIA_04148 ANIA_04150 ANIA_04152 ANIA_04266 ANIA_04277 ANIA_04288 ANIA_04297 ANIA_04316 ANIA_04388 ANIA_04402 ANIA_04478 ANIA_04508 ANIA_04510 ANIA_04590 ANIA_04621 ANIA_04630 ANIA_04718 ANIA_04814 ANIA_04859 ANIA_04927 ANIA_04990
ANIA_05029 ANIA_05035 ANIA_05049 ANIA_05050 ANIA_05067 ANIA_05083 ANIA_05088 ANIA_05104 ANIA_05167 ANIA_05187 ANIA_05263 ANIA_05304 ANIA_05347 ANIA_05367 ANIA_05394 ANIA_05551 ANIA_05606 ANIA_05629 ANIA_05633 ANIA_05636 ANIA_05734 ANIA_05743 ANIA_05821 ANIA_05856 ANIA_05860
ANIA_05880 ANIA_05917 ANIA_06053 ANIA_06071 ANIA_06077 ANIA_06088 ANIA_06098 ANIA_06107 ANIA_06115 ANIA_06127 ANIA_06216 ANIA_06232 ANIA_06255 ANIA_06287 ANIA_06299 ANIA_06311 ANIA_06387 ANIA_06412 ANIA_06454 ANIA_06468 ANIA_06481 ANIA_06631 ANIA_06642 ANIA_06669 ANIA_06690
ANIA_06782 ANIA_06805 ANIA_06811 ANIA_06831 ANIA_06834 ANIA_06845 ANIA_06848 ANIA_06909 ANIA_06923 ANIA_06940 ANIA_06960 ANIA_06986 ANIA_07067 ANIA_07088 ANIA_07097 ANIA_07119 ANIA_07173 ANIA_07250 ANIA_07344 ANIA_07351 ANIA_07510 ANIA_07571 ANIA_07603 ANIA_07667 ANIA_07673
ANIA_07826 ANIA_07866 ANIA_07938 ANIA_08021 ANIA_08022 ANIA_08029 ANIA_08069 ANIA_08084 ANIA_08112 ANIA_08118 ANIA_08130 ANIA_08219 ANIA_08334 ANIA_08347 ANIA_08394 ANIA_08400 ANIA_08448 ANIA_08464 ANIA_08467 ANIA_08536 ANIA_08737 ANIA_08791 ANIA_08842 ANIA_08864 ANIA_08889
ANIA_08912 ANIA_08956 ANIA_08972 ANIA_09107 ANIA_09146 ANIA_09169 ANIA_09173 ANIA_09184 ANIA_09295 ANIA_09472 ANIA_10032 ANIA_10047 ANIA_10056 ANIA_10136 ANIA_10155 ANIA_10203 ANIA_10229 ANIA_10235 ANIA_10250 ANIA_10305 ANIA_10343 ANIA_10626 ANIA_10658 ANIA_10692 ANIA_10876
ANIA_10891 ANIA_10982 ANIA_11011 ANIA_11029 ANIA_11037 ANIA_11107 ANIA_11138 ANIA_11215 ANIA_11251 ANIA_11303 ANIA_11347 ANIA_11444 ANIA_11499 ANIA_11565 ANID_20000 ANID_20001 ANID_20002 ANID_20004 ANID_20005 ANID_20007 ANID_20008 ANID_20010 ANID_20011 ANID_20012 ANID_20014
ANID_20017 ANID_20018 ANID_20019 atp4 atp8 atp9 cch1 cox5b ctpA fmqE hxt8 mfsA mrsA pmcA pmcB pmcC pmr1 qutD rip1 yvc1 zrfA zrfB zrfC zrfD
